Organism: Canis lupus familiaris
Source: Gene Ontology annotations
Aspect: biological process
Evidence codes: IEA electronic annotation

Genes annotated directly (1):
- ABHD17A (abhydrolase domain containing 17A, depalmitoylase): involved in, IEA

GO term: negative regulation of skeletal muscle tissue regeneration
Any process that stops, prevents, or reduces the frequency, rate or extent of skeletal muscle regeneration.
Identifier: GO:0043417
Synonyms: down regulation of skeletal muscle regeneration; down-regulation of skeletal muscle regeneration; downregulation of skeletal muscle regeneration
Parent terms: is a regulation of skeletal muscle tissue regeneration; is a negative regulation of developmental growth; is a negative regulation of wound healing
Regulates: negatively regulates skeletal muscle tissue regeneration
